Organism: Homo sapiens
Source: ChEA3, ARCHS4 co-expression library
Content: the 300 genes whose expression follows the factor's most closely across public RNA-seq samples

Co-expressed genes (300):
CEP76, FAM197Y7, RASSF9, CA5A, PNLIPP1, ZBTB8A, TSLIG3C, ZNF793, TCF23, ZBTB8B, FAM221A, MORN3, ZNF713, GRM6, TRIM73, HCAR1, NPFFR1, ZNF556, NMNAT1, TMEM168, ZNF850, SLC35E3, C5AR2, ZNF70, RPS6KA5,
AP4S1, TLCD2, LRRC57, MPV17L, SH2D3A, ZNF665, GEMIN6, ZNF716, ZNF891, GABPB2, BCAS4, TMEM192, CCDC122, KIR3DX1, ATP1A4, ASB18, ZNF431, P2RX5-TAX1BP3, OR7D2, NOL9, MCF2L2, RNFT2, PSPN, GANAB, ZNF506,
TCEANC2, TMEM266, ZNF101, FAM197Y3, PKD1L2, ZNF8, METTL2B, PCBD2, HERC2P8, ZNF26, GTF2IRD2, ZNF445, MTO1, HERC2P5, ZNF674, SLC26A8, ZNF383, KIF6, IZUMO2, ZNF785, QTRT2, HELB, METTL21A, PRR19, ZNF774,
ZNF829, ZNF554, NFE2L1, TERB1, OLA1P3, NUGGC, XPNPEP3, PPP5D1P, DAND5, ACBD7, PCDHB1, RPP14, ZNF382, SLC9A4, ZNF320, ABHD18, OPA3, CNR2, ADGRD2, ZBTB3, TSPAN10, STPG1, NUCB1, LRRC36, RILPL1,
CNKSR3, PTPA, PDE4C, IQANK1, FBXO48, PCDHA4, CFAP92, HINFP, RPAP2, WTIP, SLC25A16, TRIM72, MINK1, HYPK, PGBD4, CABP4, CROCCP3, TAOK2, MRPS17P1, ZNF844, TAF8, CYSLTR1, RPS6P20, POLR2J3, GTF2IP7,
USP5, TMEM212, CATSPERG, IDO2, SPRYD4, HDLBP, MPLKIP, P4HB, CDC42BPB, PAICSP1, ORC4, MTFMT, LYRM4, AGO3, SLC52A1, LHFPL5, DISP2, SPIRE2, SLC36A2, LINC02210, DMC1, ZDHHC24, MAS1, TMEM105, U2AF2,
MOGAT3, FAM227A, CFAP74, APH1A, ZNF843, DDX50P1, RDH13, LRRD1, AMD1P4, HYKK, MGAT4B, AFG2A, PCDHB9, SLFN12L, ZBTB25, KCTD19, POLN, NELFB, XKR9, NANOG, COX18, CCNB3P1, ABHD1, CLN3, MOGS,
TMEM213, BCL2L14, HTN1, GLB1L3, ZNF567, SKA1, ADAMTSL3, RPL21P135, TRAF7, ELOCP33, SEC61A1, ZNF490, RASGRP3, DMAC2L, CHAF1B, PCDHGA6, MTND4P30, UPF1, RBM22P2, ZNF726, EXOSC6, SCLY, ZNF90, CCDC150, PRPF19,
ATP1A1, ZNF766, CA5B, DLEU1, CEACAM22P, GALR1, SYNJ2BP, AKT1, ATXN7L3, ATP6V0A2, IRGQ, ZNF557, WHAMM, SLC60A2, CYP27C1, WDPCP, UQCRHL, RAB1B, PCSK7, ZNF814, BNIP3P28, GJC1, ARF3, SLC27A5, BSG,
LRRC74B, ACOXL, PLEKHD1, GNB1, ZNF791, HNRNPA1P54, ZKSCAN3, INO80C, PEX26, BLTP2, ZNF562, FAM168B, OLA1P2, PTGES3L, LYRM7, ZNF273, UBE2Q2P1, EFCAB11, SDF4, EID2B, GPR82, PXMP4, L2HGDH, PRRC2A, ZNF90P3,
ORAI2, INTS1, UBXN2A, PLA2G2C, ASB3, ZNF99, ZNF385C, ZC3H12D, IHO1, PRKCSH, TFAP4, SMG5, FCAR, FAM228B, ISY1-RAB43, PCDHGA8, PCDHA9, DNAL1, FUT1, SLC14A2, OR7E94P, NOS2P3, LRTOMT, USP8, USHBP1,
GSDMA, FBXL20, GRINA, ATXN2, ZC3H8, STMND1, ZNF675, DRAXIN, PDE11A, SFXN2, SPATA6L, SLC25A45, BAG6, ZNF724, TPTE2P2, ZNF527, ASPA, SCAND2P, PCDHB13, CFAP69, FUT2, MDM4, PAAF1, TSSC2, ZNF587

Transcription factor: GMEB1 (glucocorticoid modulatory element binding protein 1)
